Compound: PD 184352 (CI-1040)
Species: Homo sapiens
Database: DSigDB
Evidence: kinase inhibitor profiling, MRC panel

Targets (1):
- MAP2K1 (mitogen-activated protein kinase kinase 1): 12.0% of control activity at 10.00uM
